ABNORMAL BRAIN MORPHOLOGY
Homo sapiens, Enrichr library ClinVar 2025

Set type: genes associated with a disease
Resource: https://www.ncbi.nlm.nih.gov/clinvar/

Genes (22):
- ALDH7A1 (aldehyde dehydrogenase 7 family member A1)
- ASXL1 (ASXL transcriptional regulator 1)
- CDON (cell adhesion associated, oncogene regulated)
- CPLX1 (complexin 1)
- DHCR7 (7-dehydrocholesterol reductase)
- GALC (galactosylceramidase)
- LARP7 (La ribonucleoprotein 7, transcriptional regulator)
- MCPH1 (microcephalin 1)
- MTRFR (mitochondrial translation release factor in rescue)
- NIPBL (NIPBL cohesin loading factor)
- PLA2G6 (phospholipase A2 group VI)
- PRUNE1 (prune exopolyphosphatase 1)
- PTCHD1 (patched domain containing 1)
- RBM8A (RNA binding motif protein 8A)
- SACS (sacsin molecular chaperone)
- SOX3 (SRY-box transcription factor 3)
- SPG11 (SPG11 vesicle trafficking associated, spatacsin)
- SPTAN1 (spectrin alpha, non-erythrocytic 1)
- STIL (STIL centriolar assembly protein)
- SYNE1 (spectrin repeat containing nuclear envelope protein 1)
- VARS1 (valyl-tRNA synthetase 1)
- VPS13B (vacuolar protein sorting 13 homolog B)
